Organism: Bos taurus
Source: Gene Ontology annotations
Aspect: biological process
Further genes annotated only to more specific terms: 303
Evidence codes: IBA biological aspect of ancestor; IEA electronic annotation

Genes annotated directly (4):
- FBXL5 (F-box and leucine rich repeat protein 5): involved in, IEA
- HAMP (hepcidin antimicrobial peptide): involved in, IEA
- UNC80 (unc-80 homolog, NALCN channel complex subunit): involved in, IBA
- WNK1 (WNK lysine deficient protein kinase 1): involved in, IEA

GO term: monoatomic cation homeostasis
Any process involved in the maintenance of an internal steady state of monoatomic cations within an organism or cell. Monatomic cations (also called simple cations) are cations consisting of exactly one atom.
Identifier: GO:0055080
Parent terms: is a monoatomic ion homeostasis
Child terms with annotated genes: regulation of pH (64); magnesium ion homeostasis (7); intracellular monoatomic cation homeostasis (270); copper ion homeostasis (4); manganese ion homeostasis (7); calcium ion homeostasis (127); potassium ion homeostasis (15); sodium ion homeostasis (20); multicellular organismal-level iron ion homeostasis (7)
